Set: 2-chloroethyl ethyl sulfide
Species: Homo sapiens
Database: Harmonizome dataset CTD Gene-Chemical Interactions
Link: http://ctdbase.org/detail.go?type=chem&acc=C031278
Set type: chemical
Association: gene-chemical associations by manual literature curation
Measurement: association by literature curation

Genes (43):
PDK1, SERPINE1, SOD1, PCNA, ATR, ALOX5, MMP9, CDK1, IL1RN, NOS2, CCNA2, LIG1, CXCL1, CDK2, CHEK1, ATM, POR, MPG, LTA4H, PARP1, CDC25A, XPA, CASP3, IL1B, AKT1,
LCN2, CDC25C, HSPB1, PTGS2, CCNB1, CHEK2, SOD2, CAV1, TXNRD1, H2AX, TP53, CCL2, CASP4, TNF, IL6, IL1R2, IL1A, TNFRSF1A
